# GO0003266 regulation of secondary heart field cardioblast proliferation

Organism: Rattus norvegicus
Source: miEAA, miRWalk GO mature

microRNAs (1):
- rno-miR-31a-5p
